Organism: Xenopus laevis
Source: Gene Ontology annotations
Aspect: cellular component
Evidence codes: IEA electronic annotation

Genes annotated directly (1):
- b2m.S (beta-2-microglobulin S homeolog): part of, IEA

GO term: MHC class I protein complex
A transmembrane protein complex composed of a MHC class I alpha chain and an invariant beta2-microglobin chain, and with or without a bound peptide antigen. Class I here refers to classical class I molecules.
Identifier: GO:0042612
Parent terms: is a MHC protein complex
